# congenital nervous system abnormality

Organism: Homo sapiens
Source: Alliance of Genome Resources disease annotations
Evidence codes: IEA electronic annotation

Associated genes (1):
- EML1 (EMAP like 1): implicated via orthology, IEA based on Eml1 (Mmu)

Further genes annotated to more specific terms (283):
AARS1, AARS2, ACTA1, ACTA2, ACTB, ACTBL2, ACTC1, ACTG1, ACTG2, ACTL7A, ADARB1, ANKLE2, ARF1, ARFGEF2, ARX, ASNS, ASPM, ATP1A2, ATR, AUTS2, B3GALNT2, B4GAT1, BLM, BUB1, BUB1B,
CARS1, CASK, CCDC32, CDK14, CDK15, CDK17, CDK18, CDK4, CDK5, CDK5R1, CDK5R2, CDK5RAP2, CDK6, CDON, CECR2, CENATAC, CENPE, CENPF, CENPT, CEP135, CEP152, CEP55, CEP57, CEP85L, CHKA,
CHKB, CIT, CKAP2L, CNOT1, COL4A1, COL4A2, COPB1, COPB2, COX7B, CPAP, CRADD, CRNKL1, CRPPA, CSNK1A1, CSNK1A1L, CSNK1D, CSNK1E, CTU2, CYP26A1, DAG1, DCX, DHX37, DIAPH1, DIAPH2, DIAPH3,
DNA2, DNMT3A, DOHH, DONSON, DPH1, DTYMK, DYNC1H1, DYNC1I2, EFNA5, EFTUD2, EIF2S3, EIF2S3B, EIF5A, ERMARD, ESCO2, ETNK1, ETNK2, EXOC7, EXOSC1, FAM20C, FKRP, FKTN, FLNA, FLVCR1, FLVCR2,
FOXH1, GEMIN4, GLI2, GMPPB, GON4L, GON7, GTF3C3, HIC1, HMGB3, IER3IP1, IGF1, KAT6A, KATNB1, KCNA4, KIF11, KIF14, KIF20B, KNL1, LAGE3, LAMB1, LARGE1, LMNB1, LMNB2, LMO4, MACF1,
MAD1L1, MAD2L1, MANF, MAP1B, MAPKBP1, MCPH1, MED17, MEIS2, MFSD2A, MNT, MSMO1, MTRR, MYCN, NANS, NARS1, NCAPD2, NCAPD3, NCAPH, NDE1, NDEL1, NEDD4L, NHEJ1, NOS1, NOS2, NOS3,
NOSIP, NSD1, NSDHL, NSMCE2, NUAK2, NUDC, NUP107, NUP133, NUP37, OCLN, ODF2, OSGEP, PAFAH1B1, PCNT, PDCD6IP, PGAP1, PHC1, PHGDH, PIDD1, PIGN, PLAA, PLCH1, PLEKHG2, PLK4, PNKP,
POMGNT1, POMGNT2, POMK, POMT1, POMT2, POTEKP, PPIL1, PPP1R15B, PRRX1, PRUNE1, PSAT1, PSMB1, PTCH1, PTPMT1, PUS7, RAB18, RAB3GAP1, RAB3GAP2, RAD50, RBBP8, RELN, RNU4ATAC, RPGRIP1L, RPL10, RPL10L,
RRP7A, RRP7BP, RTTN, RXYLT1, SARS1, SASS6, SHH, SIX3, SLC1A4, SLC25A19, SLC7A1, SLC7A2, SLC7A3, SLC9A6, SLF2, SMC5, SMPD4, SNAPIN, SPOP, STAG2, STAMBP, STIL, TBC1D20, TGIF1, TMTC3,
TMX2, TP53BP2, TP53RK, TP73, TPRKB, TPTEP2-CSNK1E, TRAPPC10, TRAPPC14, TRIM36, TRIP13, TRMT10A, TTI1, TUBA1A, TUBA1B, TUBA1C, TUBA3C, TUBA3D, TUBA3E, TUBA4A, TUBA8, TUBAL3, TUBB, TUBB1, TUBB2A, TUBB2B,
TUBB3, TUBB4A, TUBB4B, TUBB6, TUBB8, TUBB8B, TUBGCP2, TUBGCP4, TUBGCP6, UBE3B, VPS13A, VPS13B, VPS13C, WARS1, WDFY3, WDFY4, WDR4, WDR62, WDR73, WDR75, WDR81, WLS, XRCC4, YIPF5, YRDC,
YWHAE, ZEB2, ZIC1, ZIC2, ZIC3, ZIC4, ZIC5, ZNF335

Identifier: DOID:2490
Synonyms: congenital neurologic anomaly
Parent terms: is a physical disorder; is a nervous system disease
Child terms with annotated genes: lissencephaly (65); periventricular nodular heterotopia (6); anencephaly (12); neurodevelopmental disorder with structural brain abnormalities and craniofacial abnormalities (1); progressive microcephaly with simplified gyral pattern and cerebellar hypoplasia (1); subcortical band heterotopia (3); tubulinopathy (11); microcephaly (180); holoprosencephaly (22)
